# PMC9795334-mmc3.xlsx-Sheet1-HSC 12Hr UP

Organism: Homo sapiens
Source: Enrichr library Rummagene signatures
Set type: gene sets mined from supplementary tables of open-access papers
Resource: https://rummagene.com/

Labelled up (207):
ABLIM1, ACTN1, ACTR1B, ADCYAP1R1, AGPAT5, ANGPTL2, ANKRD49, ANO1, APPBP2, ATP8B4, AURKB, BACE2, BCAT1, BHLHE40, BPIFC, BRCA1, C3AR1, CAB39, CAMP, CAMSAP2, CAP1, CCND1, CCNE2, CD244, CD300LB,
CD36, CD48, CD53, CD68, CDC6, CDCA7, CDKN1A, CDS2, CENPE, CENPI, CENPK, CHAD, CHEK1, CLNK, CLSPN, CLTC, CLU, COL18A1, CPSF2, CRISP1, CRISP3, CSDE1, CSF1R, CSF2RB, CSTF3,
CTPS1, CTSG, CYP51A1, DDX31, DEPDC1, DHCR24, DIS3, DKC1, DSCC1, DTL, E2F7, E2F8, EGR2, EGR3, EIF4A1, ELAVL1, EMILIN2, EML4, ENAH, ENDOD1, EPCAM, ERLIN1, ESCO2, ETF1, EXOC5,
FADS3, FEN1, FOSL1, FOSL2, FST, GALNT3, GATM, GDPD3, GREB1, GSN, GSPT1, HARS1, HAUS2, HCFC2, HELLS, HMGA2, HMMR, HSPA1A, HSPH1, IDE, IL2RA, INTS10, IRF2BP2, ISOC1, ITGAL,
KDM1A, KIF11, KIF20A, KIF5B, KNL1, LCN2, LEPR, LOXL2, LRP12, LRP8, LRR1, LTF, MCM10, MEMO1, MET, MINPP1, MLEC, MPO, MRPL15, MTHFD2, MTM1, MTO1, NASP, NEK6, NHSL2,
NOC3L, NOC4L, NOCT, NOLC1, NOP56, NPTX1, NUP54, ORC1, PANK3, PARVB, PI4K2B, PIK3AP1, PIK3CD, PITPNC1, PIWIL2, PLAA, PLEK2, PLSCR1, PMEPA1, PODXL, PRKAR2A, PRPF38B, PSIP1, PUS3, RAD18,
RAD23B, RAD51, RAD54L, RCC2, RIF1, RRM2, RUNX3, S100A4, S100A6, S100A8, SARNP, SBNO1, SCIN, SEC23IP, SEMA4A, SERP1, SFXN2, SGO1, SH3BGRL2, SKP2, SLC16A1, SLC19A2, SLC35G1, SLC39A10, SLC4A1,
SLC7A5, SLC7A6, SLCO4A1, SLFN12, SLFN12L, SMC2, SNRPF, SPP1, SRSF1, SRSF10, SSR1, TEX9, THBS1, TIMP1, TMED2, TMEM215, TMEM69, TNFAIP8, TNFRSF11B, TNFSF11, TTPAL, TUBB6, UCHL5, UHRF1, UMPS,
UNG, USP2, USP37, VLDLR, VPS54, XBP1, ZDHHC2

Study: PMC9795334
